Organism: Caenorhabditis elegans
Source: WormBase phenotype annotations

Genes whose perturbation gives this phenotype (1):
- ten-1 (EGF-like domain-containing protein;Teneurin-1;Tox-GHH domain-containing protein): (allele) WBPaper00032026

Phenotype: basal lamina morphology variant
Any variation in the morphological appearance of the basal lamina compared to control animals.
Identifier: WBPhenotype:0000913
Parent terms: is a epithelial system morphology variant; is a extracellular matrix variant
